RNA exonuclease activity
Canis lupus familiaris, Gene Ontology annotations

Catalysis of the sequential cleavage of mononucleotides from a free 5' or 3' terminus of an RNA molecule.

Identifier: GO:0004532
Synonyms: exoribonuclease activity
Parent terms: is a exonuclease activity; is a RNA nuclease activity
Child terms with annotated genes: RNA exonuclease activity, producing 5'-phosphomonoesters (32)
Aspect: molecular function
Evidence codes: IEA electronic annotation

Genes annotated directly (3):
- CNOT6 (CCR4-NOT transcription complex subunit 6): enables, IEA
- CNOT7 (CCR4-NOT transcription complex subunit 7): enables, IEA
- EXOSC10 (exosome component 10): enables, IEA

Further genes annotated to more specific terms (29):
- ANGEL1 (angel homolog 1)
- ANGEL2 (angel homolog 2)
- CNOT1 (CCR4-NOT transcription complex subunit 1)
- CNOT6L (CCR4-NOT transcription complex subunit 6 like)
- CNOT8 (CCR4-NOT transcription complex subunit 8)
- CPSF3 (cleavage and polyadenylation specific factor 3)
- DIS3 (DIS3 homolog, exosome endoribonuclease and 3'-5' exoribonuclease)
- DIS3L (DIS3 like exosome 3'-5' exoribonuclease)
- DIS3L2 (DIS3 like 3'-5' exoribonuclease 2)
- ERI1 (exoribonuclease 1)
- ERI2 (ERI1 exoribonuclease family member 2)
- ERI3 (ERI1 exoribonuclease family member 3)
- EXD2 (exonuclease 3'-5' domain containing 2)
- ISG20 (interferon stimulated exonuclease gene 20)
- ISG20L2 (interferon stimulated exonuclease gene 20 like 2)
- NOCT (nocturnin)
- PAN2 (poly(A) specific ribonuclease subunit PAN2)
- PARN (poly(A)-specific ribonuclease)
- PDE12 (phosphodiesterase 12)
- PLD3 (phospholipase D family member 3)
- PNLDC1 (PARN like ribonuclease domain containing exonuclease 1)
- PNPT1 (polyribonucleotide nucleotidyltransferase 1)
- POLRMT (RNA polymerase mitochondrial)
- REXO2 (RNA exonuclease 2)
- SUPV3L1 (Suv3 like RNA helicase)
- TOE1 (target of EGR1, exonuclease)
- USB1 (U6 snRNA biogenesis phosphodiesterase 1)
- XRN1 (5'-3' exoribonuclease 1)
- XRN2 (5'-3' exoribonuclease 2)
